Organism: Homo sapiens
Source: GTRD 20.06 (part 2 of 2)
Method: at least one ChIP-seq meta-cluster of the factor in the promoter, -1000 to +100 bp from the transcription start site

Bound genes, continued:
PIGO-AS1, ENSG00000229421, RSF1, UBE2G1, ENSG00000255517, HPS3, GPHRA, NAMPT-AS1, RNA5SP152, IFT74, PABPC4, ENSG00000267526, FARSB, DNPEP, GINS3, USP39, ECPAS, FHL3, HUWE1, ATP5MC1, CLN8, IQGAP2, CLPB, C12orf43, LOXL3,
ILRUN, IFRD1, RAB27A, AC067750.1, MAP4K3, NCKAP1, UFC1, PLBD2, LSG1, PBX2, ENSG00000270902, TRIP6, ENSG00000223725, FAM20B, ENSG00000144785, AC100830.2, TPM3, ENSG00000271991, ERC1, VPS37B, AKR1A1, PSCA, NUDT8, TRBV13, NSRP1,
TMX2, GID8, AC138466.1, MAP3K21, HSD17B7, AL138831.2, CLEC4C, ZKSCAN3, PRDM1, RIOK1, MST1L, JARID2-AS1, ENSG00000237054, ARHGAP22, HERC4, E2F7, TBC1D1, MAZ, CCDC92B, PTCD1, DDX18, AC008735.2, SELENOOLP, STX16, MOV10,
MELTF, SPRYD3, INTS6-AS1, SAR1B, ZC3H11A, PPWD1, RHPN2, ENSG00000177418, BMERB1, LOC122526780, TMEM144, PCNX4-DT, DTYMK, CBFB, SPRED2, RNA5SP221, ADAM15, UST, EFCAB7, RAB4A, ATXN1L, RN7SL337P, G2E3-AS1, EDF1, BANP,
IRAG2, PPFIA4, AZIN1, NACC1, AGK-DT, GPN2, H4C3, MRPS25, LUCAT1, DAGLA, PCSK7, AC084018.1, HARS1, MDM2, VIRMA-DT, LOC124901582, CDCA2, EXOSC3, ZNF697, LIPT2, TCF7, RFFL, SBNO1, NAB2, C17orf75,
NEDD4L, HAGHL, DDHD2, XYLB, AL139286.2, H2AZ1, UGCG, MBD5, LDHA, COG7, ANXA6, CZIB, CAMTA1, NDE1, CEP290, EVI5L, ENOPH1, RNU6-194P, PDAP1, CREB1, TCF25, DDR2, DDIT4, AL158151.3, AEBP2,
SLC9A8, CYB5R1, ZDHHC21, FOXA1, REEP6, PPP1R14B, ENSG00000257379, ENSG00000226965, ZFP36L2, RB1-DT, OSER1-DT, NDUFAF5, ENSG00000272916, ENSG00000249494, CORO6, TGFBR1, VPS4A, PTMA, POLR1E, PPAN, GSTZ1, RAD1, ENSG00000278013, COQ2, HERC3,
ENSG00000256861, ENSG00000275646, TMEM132A, LXN, POLR2L, ASH1L, MRPS23, ATP2B4, GPR108, METTL21A, ARL14EP, NABP1, TGIF1, SYT9-AS1, MYH10, PMCH, ENSG00000279799, ATIC, COQ5, PPP1R12C, PAM16, RASSF1, SNAP29, WDR12, ID2,
KPTN, MARCKSL1, SACK1E, DBF4B, AJ003147.1, PLA2G6, RHOT1, ZC3H12A, PCYOX1, FBXO34-AS1, ROGDI, PIGG, HELLS, KPNA3, COMMD10, ANP32A, C16orf95, IVNS1ABP, ENSG00000154874, DRC5, ENSG00000257488, BAIAP2L1, RAE1, ENSG00000231909, FNDC3B,
MTRF1, RIGI, SIPA1L3, MNX1, COQ10A, NBPF1, CLEC7A, PCNP, PFKFB2, AGPAT1, HAVCR2, ACOXL-AS1, CHD1, GUSB, ENSG00000246560, SAT1, IMPA2, LRSAM1, TEX14, PPM1B, NDUFA7, POC5, MINCR, WWTR1, TPI1P2,
AREL1, NEMP2-DT, LINC03021, RPL24, SFPQ, BRWD1, RBAK, EIF2A, FAM216A, BMS1P4, TRIT1, ENSG00000223478, IL15RA, KMT2C, TRDMT1, KLHL28, TRIM37, BTG2, POLR3A, SPINDOC, ESF1, RUBCN, PBK, UTP3, TRAPPC8,
SNORD15A, OGDHL, WDR48, PPP3CA-DT, FRS3, KIAA1586, TMEM223, CLEC16A, HEMK1, CCR1, EXT2, PRCP, PRR11, ABHD3, PHB1, OSBPL11, ATL3, FAM234B, TRMT1, ENSG00000173366, DCUN1D2, NOXA1, NIT2, WTAP, PCLAF,
ENSG00000268400, NDRG3, POR, CCNL1, SLC38A12, H2AZ2-DT, RFX1, ENSG00000259474, FDXR, PMEPA1, ARID3B, ZNF410, ACADSB, LINC01480, RPL5, AC074044.1, SPAG4, TPRKB, DAP, FUNDC2, ZNF56P, ABO, RNVU1-27, VAV3, ZNF100,
C3orf86P, QSOX1, ARHGAP11B-DT, DLX2-DT, ENSG00000259319, AGPAT5, ENSG00000275294, WASHC5, MSH4, ACBD5, MAPK6, SRRT, BRIX1, SEC24B, RWDD3-DT, LTBP3, LARGE1, KIAA1143, AP4M1, TSPAN4, ENSG00000233058, TAOK3, TMEM277P, DNAJB9, H2AC4,
RALGAPA1, HSD3B7, MIR3178, ECE2, ENSG00000231584, ENSG00000239969, MRPS11, MTPAP, XPOT, EPHX2, AGRN, CEP97, TRAJ7, MT-ND2, EIF2S2, NT5DC3, TCP1, SNORD43, NBPF9, AL139412.1, PRLH, CERS5, SPRYD4, KIF2A, PLCXD2,
DAAM1, BCLAF1, NRAS, MAPKAPK5, TMEM242, MRPS10, POLR3D, ZKSCAN2, DHX16, MRPS34, RDH10, PXT1, CCDC51, F2RL3, MIR1915, ZNF48, POLR2I, ARRDC4, ETS2, MIR5087, AC078909.1, RCHY1, SACK1D, SMG5, CDC34,
MORC3, NOSIP, RMI2, AURKA, PLEKHM3, GTF2B, UBE3B, KLHDC1, ZNF57, RNU1-108P, CENPM, COQ7, CAAP1, GUCD1, SPATA4, MRPS18A, S100A10, R3HDM1, PIERCE1, SMG7, PLEKHF1, ENSG00000254678, ENSG00000233626, AC063976.1, SNHG8,
FAAP100, MIR548AW, ENSG00000180385, R3HCC1, EDEM1, EIF1, KIAA0753, UBR3, AC142472.1, TSLIG3C, TOB1-AS1, ZSWIM8, CHST12, SUGP2, MTCH2, RRN3, RIC8A, PHF21A, H2AC1, ARL15, RNF216, FZR1, HSDL2, RPL37, ENSG00000256632,
H2AC12, CSTB, SHMT1, MCM3AP, RNF7, HIST1H3C, FAM3C, ASB1, KBTBD3, STAG3, LRRC42, ENSG00000280194, GET4, AC012213.4, ENSG00000245261, TOMM5, RCC2, CBX5, ADRB1, SNHG7, DDIAS, NOL12, DNASE2, ATP5MJ, GABARAPL1,
FBXO45, NEMP2, FAM174C, FBXO9, GYS1, ENSG00000256950, AC005342.1, ST6GALNAC6, EGFL7, RNFT1-DT, GM2A, PAFAH2, UTP25, GLI1, GALNT1, SCP2, NEMP1, GPATCH3, SCN4B, INTS7, AC092143.2, CABIN1, MED22, RPS14, ZNF276,
ENSG00000244573, SNORD46, SSC4D, PLXNA3, SLU7, ADK, MT-TM, FIZ1, COP1, ENSG00000269139, TRIM35, AC026202.2, NDC1, C12orf75-AS1, TMED7, TBCD, TUBB3, PRKAR2B, CXXC5, HMGCL, DDX41, RPA2, B3GNT3, KATNBL1, ZNF2,
ENSG00000250264, MAPKBP1, IER3, ELAVL1, ENSG00000272273, CCNG2, ITGAE, PRICKLE3, ENSG00000237436, ENSG00000273677, SRR, PHC3, VAT1, ATP5MC2, ENSG00000281501, ENSG00000225760, CORO1C, ENSG00000256028, PCID2, MTG2, WIPF1, RNVU1-6, AL512625.2, SRSF2, RPL32P3,
COL6A4P1, ENSG00000272410, NUP54, MED16, KMT2E, MBD3, EIF2AK4, TMPRSS13, NR3C1, ANKRD17-DT, HIVEP2, CDK6, ENSG00000273860, RPL9, PABIR3, SLC26A2, PPP1R35, ENSG00000254854, ACTN1-DT, SGSM3, ENSG00000279014, BFSP2, POP7, WT1-AS, MAIP1,
USP25, ENSG00000279591, NPEPPSP1, DMXL1, AL160291.1, AC139149.1, EIF2D, LINC01778, DNAJC13, MIB1, ENSG00000279283, ASCC2, CLIP2, MARCHF7, OGFOD3, PDIA4, DSN1, TRIP4, UBE2E3, STXBP4, SYNGAP1, FZD1, ZNF250, RRAGC, LINC02980,
ENSG00000197943, DRG2, CLPTM1, SVIP, CD74, MAP2K7, SLC3A2, STK17A, EFNB2, PRMT6, LOC124904983, STXBP1, RPL8, TMED2, FAM227B, DNAAF11, SLC16A6, KICS2, PEX10, AFMID, LOC101927344, RIPK1, AC242426.3, USP54, CFAP69,
RNU2-2, NCLN, AL161937.1, SPMAP2, ENSG00000254929, SF3A3, OBSL1, HSPA1L, SNORD60, ZNF879, UPF1, ENSG00000267278, DBIL5P, ARID5A, CELF3, TLE2, ATP5MF, SLC27A5, RN7SL473P, ENSG00000228393, TFIP11, DFFA, TMEM161B-DT, NUCB2, PIK3R3,
NXNL2, ZMYND12, TMPRSS11F, CTPS1, HAUS2, RND1, AC211433.2, NDUFS1, RPS6KA1, RPA1, AC093503.2, EXD2, ANKRD13D, ITGAL, ENSG00000235058, OAZ1, RHOT2, SLC25A22, H2BC11, SNX30-DT, CCDC146, TBL3, TTC9C, MTOR, HAUS7,
RNF19A, POLR3F, MIR3189, ZBTB37, PFN4, LINC03100, COTL1, SLC25A11, RPS27, TEDC2, ENSG00000228288, CLEC17A, YBEY, IFT81, B4GALT5, MIR4515, TMEM231, CHAC1, ENSG00000273249, TSLIG2, DUSP7, DLG1, SOCS5, PIGQ, SLC25A24,
TWSG1-DT, INTS5, ENSG00000234233, CCZ1, LENG8-AS1, ENSG00000278045, RNU6-951P, ACKR3, TIGD5, ENSG00000234282, NDST2, CEP85L, ARPC5, SLC25A46, ENSG00000282508, CEP120, BRD2, UQCC4, LINC00957, HECTD1, SELENOP, NTRK1, PRR14, SAAL1, DNAJC11,
ITGB1, CACNA1A, AC004803.1, RUFY2, MIR142HG, SSBP1, PACRG, ENSG00000227946, SOCS7, TCEA1, AC114271.1, ATF3, KCNS3, RANBP9, CEBPB, HNRNPUL2-BSCL2, TMEM50A, TMEM79, ZNF408, MIR3613, CEMP1, AC012615.1, ZBTB35, ARFGEF1-DT, RPRD1A,
SSPOP, ENSG00000274259, ENSG00000261471, MISFA, PTGR2, FOXN3-AS1, VASP, DNMT3A, CNOT6, EIF3E, TATDN3, GSPT1, MSL3, ZNF217, FAM217B, KIF15, YWHAE, PTDSS1, UBE2Q1, ZC3H12C, IFT56, CIRBP, EIPR1, CCND3, ODR4,
CCNDBP1, AP003472.2, PPP6R1, RPL36A-HNRNPH2, PCK2, POLR2B, SYCE3, KDM7A, UTS2B, RNVU1-14, ENSG00000259467, ARHGAP45, PDCL, ARHGEF1, SOCS1, CCNG1, POLR2D, CAMKMT, SNRNP70, THAP12, UBE2J1, SBF2, OPA1, MPND, TALDO1,
AC144836.1, MRPL13, ENSG00000214533, MED20, RNH1, MBTPS2, DUSP16, ADNP, XRRA1, RRAGC-DT, TTLL9, ZNF35, PAPOLG, FTH1, DHH-AS1, ITGB6, TCTA, SERINC4, PUSL1, LINC01970, GLDC, SNORD3J, AC064801.1, PPP5D1P, VPS26B,
MARCHF9, CDON, TYW1, TMED7-TICAM2, ENKUR, GPRC5C, ZDHHC1, PCBP2, P4HTM, ZMIZ1-AS1, TTC6, WDR53, SP3, ACTB, CCDC88B, TOR1AIP1, MRPL14, TRGV7, CRTAP, STRADB, BMS1P4-AGAP5, SGMS1, GSTA4, ENSG00000254483, OVOL1-AS1,
TSPAN19, CCDC57, ATP9B, IPO4, AIG1, IL6R-AS1, EPN2-AS1, RNF187, B3GALT4, ENSG00000233396, ENSG00000283352, USP34-DT, UBE2H, TSC2, WDR27, ENSG00000259953, HELZ2, H2BC17, ENSG00000263020, ENSG00000267140, TMUB1, TXNDC11, DMTF1, CFAP210, ADAT2,
NUDT5, AKIRIN1, TMEM64, BAZ1B, TLCD3B, FGFR3, LRRC43, ENSG00000233203, SENP1, OAZ2, MATCAP2, AC036214.2, MS4A1, LAMTOR5-AS1, ODAD1, PARP12, ST20, VCP, P2RX4, NME3, C2CD2, ENSG00000279491, BCKDK, SETDB1, TNRC6C,
UQCRC2, AL645941.3, TVP23A, ENSG00000237298, ENSG00000179101, MYOF, PPP1R3D, ENSG00000256825, RBM12B, ZNF277, ZPBP2, ENSG00000272086, AP3M2, RHCE, ARV1, GCC2-AS1, DPF1, SLC25A51, ACBD7, KCTD18, NICOL1, ELP5, ENSG00000267395, MBOAT2, AC114488.3,
RHBDF1, NQO2-AS1, SLC35E2B, ENSG00000272921, FOXRED2, EEF1A1P23, COPS5, NOL9, ABHD10, PGLS-DT, MKNK1, HMGB1, AL008718.2, USP48, GCK, ZNF613, THEM4, DENND6A-DT, CEP43, NPDC1, NAPG, DGKQ, IFI16, RMND5B, C8orf82,
H2AC20, PHOSPHO2, RNF214, TEAD1, PRRG2, MDC1, ENSG00000258101, DMTF1-AS1, ENSG00000245322, MIRLET7I, LPCAT4, LINC03011, SOCS3-DT, ZNF417, PLOD3, ASCC1, ENSG00000196295, PRKAB2, LINC01285, TUSC2, NCBP2, ANP32E, ENSG00000258999, TNIP2, RNU5E-1,
LOC107985020, LZTS2, LENG8, VPS29, ORC1, PDS5A, PRCC, SLC39A13, PTK6, AC092720.1, USP13, RPS2, MRPL27, INTS10, PIGL, IDI1, DNAJB11, H2BC6, AC004233.1, FAM168B, TRUB2, ENSG00000233547, CXCL12, PCM1, MRPL46,
CNNM3, AL160004.1, ZNF555, ENSG00000278050, HTR1A, RRAGA, DHCR7, MYO1D, CNPY2, PLA2G4D, ATF2, ENSG00000259826, H2BC16P, RUBCNL, ENSG00000235910, CELA2A, MIR1538, FBXO25, ST3GAL1, MMP24OS, TAF5, EIF3D, LRRC56, RHEB, AC009961.1,
AKAP3, VCPIP1, AQR, AC092336.1, CAPN2, HSPA1A, ZEB2, FNTB, LAMP1, MPI, COASY, NFRKB, TRMU, RAET1E, TIGD7, DIABLO, MIR1302-3, IKZF5, TMEM198, ADRM1, VPS33A, G6PD, PLEKHG1, TNRC18, ELL,
FBXW5, MIA2-AS1, ENSG00000236352, MIR4479, RNU2-34P, OXSR1, MCL1, RPS15AP29, ENSG00000277602, GNRHR2, AC005828.3, RUSC1-AS1, RAB11FIP1, RNU4-2, AC114956.1, SPNS1, CRIP2, ARHGAP27, FAM133B, SERPINB9, GPALPP1, TC2N, IL10RA, CHMP1B, BCAP29,
AC016831.1, RTEL1-TNFRSF6B, RN7SL2, PPP1R14B-AS1, IQANK1, SLC38A6, ENSG00000223635, SP140L, LRPAP1, WDR5, CCN3, AL137779.1, PMAIP1, ZW10, ENSG00000120709, ZNF8, ODC1, PSMD14-DT, NAA38, PROSER2, RAP2B, MFGE8, SNORD55, GNPTG, WASH3P,
HSP90AA1, CABLES2, GUSBP2, PRRC1, TNNC2, KDF1, RNY1, NDUFAF7, MGP, RUSF1-DT, ALOXE3, ENSG00000277583, TMA7, TECR, ENSG00000231770, CCZ1B, ID3, SEPTIN1, PIAS4, ATP8B1-AS1, PTPA, NEDD8-MDP1, ENSG00000224157, AC068724.1, ENSG00000259827,
ATP23, CPEB2-DT, MFSD11, CREBL2, LOC124904671, ENSG00000270024, PRMT3, SART1, ENSG00000229947, ZBTB9, COX7CP3, ZSWIM3, PTGES3L, DCAF13, MDH2, HLCS, AAMDC, TREX1, RPL19, CTNNB1, NUBP1, SYNE2, RALY, TNFRSF21, ZFYVE21,
DEGS1, STX8, AL136309.4, ZMAT3, IBA57, TM2D1, AC021016.3, CCND1, SGO1, MYL4, SAR1A, TMEM233, H2BC10, ACOT8, GMEB2, SNORA16A, SH2B3, SLX4IP, FIGNL1, DIAPH1, FOSB, RPS28, ATF6-DT, ENSG00000253633, HMGN1,
ZFP36, MT-TQ, TMEM140, AP005131.2, MAD1L1, MICAL3, ZNF569, MED21, MAU2, HSPA4L, RNU6-1149P, CORO1A, TM4SF19-AS1, KDM8, ICMT, STX16-NPEPL1, ENSG00000256100, PIP5K1A, FAM78A, ATXN2L, C19orf44, MEF2A, KLF13, XIST, PPT1,
AP2A2, TVP23C, ENSG00000262879, LINC02361, SNHG20, FCHSD2, ENSG00000278400, ENSG00000230832, PMM1, H2BC26, ACAD10, CPSF7, RPTOR, SH2B1, H2BC13, TAGLN2, MIR4754, SNHG32, BLMH, COQ7-DT, CHCHD7, AANAT, NR2E1, ENSG00000184220, PLPP5,
ENSG00000281010, PIP4K2B, RNU1-1, RPL10, BMP1, SLC4A2, CSNK1G3, CLOCK, ENSG00000258017, ISLR2, EXOSC6, H2BC7, TACO1, SKP1, PPP1R12B, PEAK1, ADPRHL1, GSTM3, SLAIN1, MIR5695, ENSG00000282996, ARFGEF1, PNPT1, RPS9, NASP,
ALG10, NDUFAF8, BRINP2, NRIP3-DT, POLR3E, MIR548AL, ERN1, BOD1L1, PURB, ADH5, DTWD2, LOC124902108, DMWD, TMT1A, MS4A14, KCNG3, AC134043.2, HCG20, NUTM2A-AS1, PLEKHB1, SLC25A25, HSD17B12, OGT, JUNB, ZNF584,
EP400P1, ZNF570, FBXL16, ENSG00000269181, AC008572.1, USF1, LNPEP, MAPK6-DT, H2AZ2, FSCN1, ENSG00000202360, BRD10, SLC44A1, RASA1, THAP9, SUGT1P4-STRA6LP-CCDC180, FRG1-DT, MCM8-AS1, ENSG00000259164, TOLLIP-DT, F8, IBA57-DT, LINC01259, PNO1, TSNARE1,
GALE, TMEM168, CNPY4, UBFD1, TFF1, RNU5A-1, POMGNT2, RPL7AP74, RGS3, ENSG00000266959, ENSG00000144455, ATXN7, RNU5E-4P, ATP5F1B, ANKIB1, FASTKD2, RPLP1, LMTK2, ENSG00000249572, SNORA57, RPL36A, SLC24A1, RBM8A, JUP, HDAC9,
LOC105375924, ENSG00000100101, SMG7-AS1, ITPRID2, TOLLIP, SNRPC, ENSG00000220347, GNA13, CD48, ST8SIA1, LINC01635, SFTA2, MCCC1, HDAC11, TNFSF9, CLIC1, SNRPD3, KPNB1, BAIAP2-DT, RHOBTB3, ING5, CYB561A3, ANXA2, TIPE1, YARS2,
GSTK1, CAV2, ENSG00000273537, KLHL5, IL21R, LEO1, ZNF263, PLAA, ZNF671, ACSL6, ENSG00000256566, ZBTB20, RBM38, ENSG00000280778, PCCB, LARP1B, LOC102723324, CEP44, EIF4ENIF1, RPL13, BLNK, AC007513.1, C12orf42, ANXA11, HSPA4,
LIN7B, EPHB4, ZSCAN16-AS1, GHET1, RAD23A, USP11, ENSG00000229931, STMN3, NDUFS7, SEC31A, NSFL1C, SEC24C, AC093512.1, LOC101928053, FANCE, GPAT4, STC2, SLC16A1, ENSG00000279368, TMEM87A, ZSCAN9, UQCC6, ENSG00000254699, GMDS, ZNF546,
HIPK1-AS1, TUBGCP2, CFLAR, ENSG00000237753, ATF4, ENSG00000273734, SURF4, ENSG00000238290, PIGC, DAPP1, IL40, FRG1BP, CD4, AL353708.3, SCAF1, XBP1, CHSY1, TSPYL2, RNF10, ORC2, SMYD3, OLFM2, HTT-AS, MIOS, NUF2,
MGME1, ENSG00000251301, EDEM3, SF3B1, ENSG00000260927, GEMIN4, BLTP3A, C2CD2L, FCF1, CR559946.1, UCHL5, LEMD1, ENSG00000163156, RBAK-RBAKDN, LRP6, CETN3-AS1, EIF2B5, ZNF354A, AC005972.1, ENSG00000254027, ZNF254, TTC23L-AS1, ACP6, TP53RK, LMBR1,
KAT5, ERH, BRAP, LANCL1, DSP, PLAG1, CES3, ZNF398, CDK5R1, AGPAT4, ENSG00000259867, RNF166, SMARCA2, CFAP20, FAU, HSPA6, TRAPPC13, CDK14, INTS15, HAGH, AC011445.2, SLC71A1, RAD17, ENSG00000255568, ENSG00000216519,
MEPCE, MIIP, PTCH1, METTL2B, FBXO8, USP8, CTU2, VPS26C, ANGPTL6, AP1G2, ST3GAL2, GTF2H3, ENSG00000249898, TFG, TEC, CDKL3, ENSG00000279691, LINC02288, DOCK4, TLK2, AC016773.1, PTGER3, STAG3L3, GPR37, C8orf44,
ENSG00000237525, AC242426.2, DSTN, SNRPD1, MAP1LC3B, C1orf56, POLE, MBD3L1, PRMT1, SLC25A5-AS1, RADIL, GCN1, ITGB7, ZNF224, ZNF10, ENSG00000176882, PIPOX, CRELD1, ARRDC1, ENSG00000225969, SECISBP2L, CREM, TJP2, ENSG00000268107, LINC02583,
ZNRF1, LIPT2-AS1, ST3GAL6, RRM2B, PEX11B, STXBP5-AS1, MIR7845, TUBGCP6, RAVER1, TMEM161B, ETFB, CAPN7, RPL22L1, BSDC1, CDK13, PXN-AS1, NXPH3, DGAT1, ENSG00000272894, CAB39, CNKSR3, RNU4-83P, CRBN, COX7A2, RNU4ATAC7P,
ENSG00000145979, SQSTM1, ENSG00000231881, INTS6, ATAD5, NFATC4, MRPL42, EIF3G, ZNF16, HPCAL1, AL158211.3, RBL2, TRAM2-AS1, EFCAB13, TTC13, TRAPPC9, PPP1R15B, ENSG00000267265, AC024581.1, ENSG00000254638, TXNIP, H2BC18, WIPF2, INO80B, TTC23L,
NDUFS3, HSPG2, KIAA0513, ENSG00000250061, CAGE1, OCRL, TMEM267, SBDS, TARS3, NUDT16L1, MTREX, CHCHD4, YOD1, DNAJB1, ENSG00000249773, RANGAP1, ENSG00000226419, CRTC2, JOSD1, TRIM45, METTL2A, MARF1, CFAP206, ENSG00000280161, AARS2,
VWA7, ARAF, PRDX6, ZNF121, NT5DC1, AC003092.1, CAP1, RHEBL1, AL356488.2, VGF, TMEM134, RPGR, IGHV3-21, MIR3681HG, NDUFC2-KCTD14, ENSG00000278822, DET1, TSC1, SMPD4, SMAD2, MIR17HG, AC087289.2, ENSG00000272980, LNCOC1, ZNF213,
PSMD6, ZNF341-AS1, NDUFV2, TMEM44, FIRRM, EIF4G3, ISG20, GOLGA8A, PTP4A2, DNAH2, TZMP1, ENSG00000270299, ATG4C, FABP5P5, TTLL11, PIK3C3, HNRNPF, B2M, NBPF25P, SRCIN1, MIR4512, HERPUD1, SCMH1-DT, MIR4706, SNCAIP-AS3,
RBM12B-DT, TAB1, ADCY1, EFNA1, C19orf48P, ENSG00000105889, CBLL1, AC004771.3, SYNRG, CNOT6L, KCNAB2, AP1S1, ZNF282, ENSG00000266155, TMEM150A, NIN, SDF2, ENSG00000233797, NDUFB10, EPN1, LINC01524, PSMD2, FBXO43, LYSMD1, RAB11B-AS1,
KLF6, BLM, DCAF15, LINC00877, CIAO3, PPP4R3B-DT, LOC101928893, RETREG2, BSG, BLTP2, OLFML3, IFT140, LILRB1, ENSG00000256164, AC008897.2, C19orf47, SAPCD2, ENSG00000216775, PPP6C, MTIF3, SRSF7, ASPHD2, ENSG00000230438, DLAT, INTU,
STRN, FAM86B1, NOP53, PAX8, WDR37, ENSG00000279901, ENSG00000269243, H2AC7, H4C11, ELP1, WASF1, CCL3L3, TSFM, ZNF225-AS1, MFN1, AL137802.2, SLEAR, KNTC1, FBXL19, CDV3, UTP18, ENSG00000257800, ACSF3, ARL8B, SLMAP,
ARL4A, PPP4R3A, UTP14A, DERA, LOC124903629, ABCA11P, PGBD1, H4C5, SLX9, RNVU1-19, HIVEP3, PHF11, LINC01547, HOMER1, HES1, GATC, ASCC3, ENSG00000260233, LINC01569, UFSP2, IZUMO4, EXOC3, HNRNPDL, VPS25, FRG1,
CPSF1, PTBP3, GNA12, ENSG00000267858, MIR620, ENSG00000262831, RABGAP1, ELOVL6, SNHG25, SHARPIN, FRMD6-AS1, EIF3B, AC005486.1, GREB1, RNF34, LOC124906712, IGHMBP2, GNB1-DT, FBXW11, RNU11, ZNF134, PRDX1, FSD1, ENSG00000256500, LOC101927377,
RPL26L1, BUD13, ENSG00000273269, CARS2, CENPS-CORT, HGS, POM121C, WDTC1, HIPK1, LRATD2, DAG1, MTERF4, SLC12A4, AMZ2P1, SRFBP1, MTIF2, IPO9, SOCS3, LYN, TACSTD2, EFR3B, LINC01770, PTK2B, ENSG00000235079, ENSG00000253320,
RPL27, IFT25, KLF10, TMED1, AC092171.4, TBKBP1, CHAF1A, LINC01126, RSL1D1, GEMIN6, GNPAT, NRAV, RORA-AS1, RIMS3, STX3, GADD45G, NIFK-AS1, SH3YL1, SNUPN, PDXK, MIS18BP1, SMIM29, ATF5, EME1, VSIR,
MIR320A, AC004156.1, ENSG00000267396, ENSG00000255432, UBN2, CRACDL, GALNT11, BBS1, CREBZF, TECPR2, SNX27, SSB, ENSG00000124593, CARD8, MED18, HINT1, H1-10, THAP5, GRAMD2A, HSPA1B, SMARCA4, FPGS, MAFG, IDH1, POLR2J3-UPK3BL2,
HRC, AC069213.1, AC048341.2, RNU2-37P, AMMECR1L, GCH1, GARS1, TCHP, APBB3, VEZF1, ERCC6L2-AS1, DRC4, BOD1, G3BP1, HEY2-AS1, BRF2, MIR7155, OR13A1, AL158847.1, POGK, AC022509.4, CDC42SE1, WDFY4, FAHD1, CBX1,
BTK, GNG2, TRIM33, KDM7A-DT, PITRM1, AK4, LIX1L-AS1, DNAJB2, CD58, ENO3, SMG8, TSC22D1, VAPB, COX5A, STK32C, AC090970.2, STAU1, FAF1, ENSG00000273299, TUT4, TFE3, DLG1-AS1, RAB14, ENSG00000237004, VPS13B-DT,
ZKSCAN8, LINC00240, HLA-DMB, ENSG00000278144, AXIN2, GPR183, ZNF891, ZBTB7B, TTC3, TTC5, ASB8, PANO1, PSMC3P1, COMMD7, TNKS, ZNF236, RNU12, ENSG00000225880, EFNA5, SLC25A40, S100A11, TDRD3, RBSN, SUCLG1, RNF157,
MCU, SRCAP-AS1, ENSG00000269590, HEXIM1, CCDC174, GTF2A1, CSPP1, ZEB1, RAB11FIP4, NAE1, ARFGEF2, HNRNPR, KCNH4, SERAC1, AC145207.2, CNPPD1, SNX9, NDUFA9, TSLIG3B, ENSG00000228782, CLDN7, FASN, AL358933.1, METTL15, ENSG00000233098,
PIGK, HYAL1, ATAD3A, PAWR, SRA1, ABCA17P, NUDCD1, ENSG00000233246, SFT2D3, MSI2, ZNF253, DGCR8, SYNGR3, AGO3, ENSG00000230530, GAK, NFKBIL1, DHX36, AP001107.3, LATS1, PLXDC1, SUB1, STK4, AC008280.3, HNRNPH3,
TUFM, ZBED5, CDK8, AC025031.4, CSNK1G2, ENSG00000243479, SUOX, ENSG00000235790, HACL2, THAP3, ZNF225, IFT38, DBF4, ZNF329, THADA, SNX21, ENSG00000250900, ENSG00000265342, HUS1, MTMR10, CYCS, SLC20A1, TMEM39B, RHOA, TTC23,
PPP2R2A, CRLF3, ENSG00000259595, NADK, RBM4B, WDR83, KIF26A, ANKRD17, CCAR2, EXOSC9, BCAT2, LOC105369885, MTCO3P47, MLPH, SNX8, MTG1, RBKS, GADD45GIP1, CAMLG, DOK1, ZEB2-AS1, USP14, ASB16-AS1, CA2, AC233280.1,
ZBTB34, RBMX, EIF2B3, ERMARD, ABHD11, YKT6, BMS1, KDM5B, NFYC, SMCO4, TAF1C, FBXO34, HCFC1, RNF14, FUBP1, B3GAT3, SEC14L4, RPL28, ENSG00000272562, ENSG00000230866, CUL3, FBRS, UBE2N, CALCOCO1, KANSL3,
ENSG00000259784, LCP1, CIAO2A, PMS2P4, AL135818.1, RNA5SP493, SLC41A1, AL359636.1, SERINC3, YIPF2, HDAC1, TECPR1, DDOST, BCL7B, CALCRL, SSBP2, LINC01132, FAM53A, HNRNPL, RBM28, ZNF44, MBTD1, ATP2A3, AGBL3, SMAD7,
MTCH1, WDR83OS, TRRAP, HRAS, SLC41A2, RUMY1, ZNF337, RABEP2, KPNA6, ENSG00000236021, HSP90AB1, GPR160, AF129075.2, MPLKIP, MYC, CDKN2B, LRIF1, ENSG00000260874, GPANK1, RPL7A, AL365436.2, BRI3, PUM3, PIGB, ENSG00000233529,
MYNN, SCARB2, DIS3L2, ZFYVE27, SPTBN5, SAE1, HIKESHI, ENSG00000206828, NKAIN4, RABGAP1L, SCAMP1, TMEM179B, CLNK, CBX4, GTPBP3, GFI1, TIGAR, YY1, DYNLRB2, GPR158, MVK, EIF4E, RTEL1, TP53TG5, SON,
MCM7, PAFAH1B2, ASH2L, GLI4, LOC100419928, ACTR3, TTLL12, FAM91A1, BAG5, PAQR4, ILDR2, NAV2, BANF1, MT-TY, LINC02446, ZNF444, SLC30A6-DT, AFF3, H2AC11, MT-TW, ZNF839, SLC29A1, CIB2, NECTIN1, BAZ1A-AS1,
ENSG00000234142, ALOX5AP, LINC02453, EEF2K, MYG1, SOD1, DNM1, LRRIQ1, ACOX3, ATP5PF, DDX3X, ADARB2, GPAA1, CACNA2D4, AC005696.1, ENSG00000256591, H4C8, ENSG00000258704, UBXN2A, SUMF2, ANKRD13A, COA6, TMC6, ETV5, KLHL18,
PPP1R2, LRCH3, ENSG00000164053, GLUL, BYSL, RAB4A-AS1, RNF2, SLC36A1, LINC00471, CLDN14-AS1, PRKAR2A-AS1, ZNF575, RETSAT, ZFP1, MRTFA, TMEM218, MRPL38, ZCWPW1, ENSG00000235497, OTUD1, TRIM24, EXT1, CCNC, RAI1, ARID1B,
KANSL1, ENSG00000264538, CUL2, TRIM47, OTX1, H6PD, MSRA, OGA, PCNX4, GNB1, NTAQ1, RXYLT1, LUZP1, GSTP1, DIAPH1-AS1, ZNF548, ZBTB22, ABCB10, ZSWIM7, SIRAL2, NUMA1, CNOT12, TNFAIP3, PREPL, ELAPOR2,
SAMD4B, MIR6790, ZNF511-PRAP1, DHCR7-DT, JMJD1C, C11orf98, MRPL48, MT1X, STX4, FOXD3, SNX10, CHI3L2, SNORA24, NACA, HNRNPUL2, TRIAP1, ITGB3BP, PACSIN2, AP001189.5, CPEB2, PRSS22, PYURF, HTR5A, MED6, PPP2R3B,
AP4E1, MRPS31P5, DMAP1, AARSD1, CALM1, MIR5188, H2AC10P, RPS24, MIR3945, PDIA6, POLR3B, ST7-OT4, SCRIB, TCEA2, AHI1, KCTD21, LOC124905170, RGS14, GET1, RABGAP1L-DT, ENSG00000277444, CCDC28A-AS1, FERRY3, RNF167, AC118553.1,
ZNF775, MHENCR, EIF1B, ARF6, PRRC2A, TMEM70, ZNF273, IL16, TOR2A, TPD52L1, ARHGEF17, RAB39B, AC116366.1, WDR36, INO80E, CLPX, ANKRD28, VLDLR-AS1, ENSG00000254732, GLCE, GATAD2A, TTC4, SEPTIN7P9, ELMOD3, PDHA1,
LMNA, MTBP, MAP4K2, RN7SKP192, MYL12-AS1, NUFIP2, CLASP1, ENSG00000245958, AC018450.1, FCRL4, IL11, TOB1, TFIP11-DT, H2AX, AL158801.3, SPAG7, ARHGAP24, MAP3K4, GDI1, ZBTB20-AS4, TENT2, CD24, MRPL28, RNA5SP283, NRARP,
SRD5A3, DNAJC5, FCSK, SDHAP2, PLAAT3, ENSG00000255054, RNA5SP532, DCTN2, TK2, TRAPPC14, TNNT1, EXOSC4, PRMT2IP, CZIB-DT, H3C12, BZW2, PGAM5, PHF1, MED15, AL160313.1, STX12, SYNCRIP, DNAJA1, BORCS7, AC243960.1,
KRT7-AS, CYB5B, TPRN, ENSG00000249372, MRPS18B, CERS6, DCAF12, DENND6B, EML2, OR51B5, ABCC3, TMEM62, ID1, NTHL1, U2SURP, SOAT1, USP32, STOM, TAF13, PPCDC, SNORD26, ZNF350, BAIAP2, ESYT2, ZNF213-AS1,
MAP2K1, LRRC37A3, KIAA0319, PRKCH, DMXL2, ATP6V1G2-DDX39B, PAQR3, ENSG00000255198, CYB5D1, LIMS1, ATAT1, CD28, TMEM65, H2BC12, LYRM1, LINC00624, USP31, ENSG00000258653, ZGRF1, IMPA1, USP36, GRIN2A, MPO, GNA15-DT, MRPL19,
DEK, PPHLN1, DBNDD2, ENSG00000226441, ENSG00000215838, TIMM29, MAFA, ENSG00000277465, UBAC2, REPS1, RASSF5, MTLN, PTPN11, DLGAP1-AS6, ERCC5, CHD6, ENSG00000264668, C8G, LOC105370792, EMC3, ENSG00000233730, LIMA1, RFX2, VTI1B, RALGAPA2,
AL360012.1, ENSG00000260000, ZNF8-ERVK3-1, OSCAR, EPS15-AS1, PIGBOS1, NUP214, STKLD1, AL158152.2, PLCXD1, LARP4, Z93241.1, ERRFI1, RRM1, SCAMP1-AS1, MTHFD2L, RMDN1, ARMC6, AC004839.2, RPS12, ABHD12, RHBDD2, C2CD5, MICAL2, CHMP2A,
TRABD, B4GAT1-DT, TMEM101, CORO7, AC103591.3, TM2D2, KIZ, CSRNP1, SMYD4, TATDN1, ANKRD40, STMN1, CD37, ANKMY2, AC068831.6, ENSG00000248884, CIC, NGDN, MIR3662, AGK, ENSG00000262583, SVIL, PNPLA8, DLEU2, ZSCAN25,
CES2, PSMD5, CIB1, ACTL6A, TTBK1, PRPF3, ICA1L, RPSA, HERC1, MRC2, AC010319.5, GADD45B, PCED1B, NCR3, SNORD48, FILIP1L, CETN3, EEF2, SLC25A15, NOXO1, PPAN-P2RY11, PIK3CA, GAN, SSR1, CRK,
C6orf52, PTGES3L-AARSD1, TMEM266-AS1, ENO1-AS1, CAPRIN1, KCNJ11, FOS, PCSK6-AS1, ENSG00000259522, AFF1, RPLP0, RPS3, BIN1, RBBP5, EIF2B4, PCGF2, E4F1, CEP95, ZNF713, INAFM1, SEM1, PPCS, BOLA1, ENSG00000217897, SNX1,
UBXN1, ENSG00000261348, FER1L4, NAIF1, RPL23AP82, PRO1804, P2RY6, AC092944.1, ENSG00000260657, ZNF558, CCDC144NL, RFC3, POP4, PHRF1, ECI2-DT, ZSCAN32, ENSG00000230955, DENND1A, ENSG00000280671, RAB39A, IREB2, CTDSP1, RPL10A, EIF3F, KIF20B,
COMMD1, ZNF681, SF3B4, ERICH3, HBP1, ACYP2, AL135905.1, AC091045.1, ENSG00000231544, SNHG33, CISD3, AC025048.1, NDUFV2-AS1, KCNH1, RPP21, MRPL53, NUP62, ADD3, ENSG00000235181, ENSG00000253981, NDUFB4, SKIL, ZNF280B, DBP, RSRP1,
DUS2, CSTF3-DT, RIMOC1, ENSG00000004866, PSPH, ENSG00000269533, TMEM43, SSX1, UCP2, ENSG00000224897, PCMTD1, EMC4, XXYLT1, PKHD1L1, KDM5A, SLC25A4, PARK7, MAPK8IP2, ELL2, AC008443.4, WIZ, FBXL18, FARS2, NPL, SH2D6,
SNAPC5, SRSF5, CIAO2B, ENSG00000215448, GTF2IRD1P1, C1QTNF6, FSTL3, ENSG00000248275, ENSG00000258982, STX5-DT, HAUS4, AFF4-DT, HNRNPA1, CCNT1, HBE1, AC027801.1, KIAA1328, GATAD1, ADAM22, ENSG00000282827, MTF2, PIEZO1, CLK3, PLEKHB2, NXT2,
ALKBH4, AC074099.1, ACIN1, RNU7-27P, DPH7, RNF168, CCSAP, GIPC1, SNORD58B, KIF13A, BX284668.6, POLE3, SEMA3C, LANCL2, CEP112, MTFR2, ZNF462, SNORD101, CITED4, NDEL1, UGGT1, TSPOAP1-AS1, CHPF, BIRC3, FKBP8,
CCNI, ZNF580, THG1L, QTRT1, AC010761.5, ENSG00000258465, AL355076.2, ENSG00000234350, RAD54L, U2AF2, ENSG00000230155, MARCHF4, POLG2, NR1D2, NHP2, DECR2, ARMC1, LNCATV, ZBTB10, METTL5, SNRNP27, FRMD4B, TUBA1C, GTPBP8, ENSG00000267282,
THOC7, GTF2IP12, CHD9, DDX19B, SLC9A5, AC008738.1, SPOCD1

Factor: MTA3 (metastasis associated 1 family member 3)
